autosomal recessive congenital nystagmus 8
Mus musculus, Alliance of Genome Resources disease annotations

An autosomal recessive congenital nystagmus characterized by the presence of bilateral horizontal nystagmus in the absence of other neurologic signs or symptoms and that has material basis in homozygous mutation in the ROBO1 gene on chromosome 3p12.3.

Identifier: DOID:0061178
Synonyms: congenital nystagmus 8; congenital nystagmus 8, autosomal recessive; NYS8
Parent terms: is a autosomal recessive congenital nystagmus
Evidence codes: IEA electronic annotation

Associated genes (1):
- Robo1 (roundabout guidance receptor 1): implicated via orthology, IEA based on ROBO1 (Hsa)
